Toothache
Homo sapiens, Rat Genome Database disease ontology annotations

Pain in the adjacent areas of the teeth.

Identifier: DOID:9008251
Synonyms: odontalgia; odontalgias; toothaches
Parent terms: is a tooth disease; is a Facial Pain
Evidence codes: EXP inferred from experiment

Genes annotated directly (1):
- NPY1R (neuropeptide Y receptor Y1): EXP from CTD PMID:18809749
